Organism: Homo sapiens
Source: GeneSigDB
Tissue: Lung
Study organism: Human
Platform: Custom cDNA Array
Source paper: PMID 15064725, table11

Genes (21):
FOSL1, SSBP1, SERPINB1, NAP1L1, ARCN1, SPRR1B, LYPLA1, ACTR3, SFTPC, WEE1, THBD, CCT3, MYC, PTN, PTP4A3, SERPINE1, SNRPB, MST1, CTNND1, DSC2, ARG1

Signature: Lung_Tomida04_25genes
Table 1. A total of 25 predictive genes selected for the weighted-voting outcome classifier of NSCLCs P-values were assigned based upon the frequency  with which signal-to-noise statistics  which were calculated for the 10 000 permutations of the sample labels in each of the nonsquamous cell and squamous cell carcinoma datasets  yielded better results than the actual signal-to-noise statistic.  ^Ranking of the signal-to-noise statistics for the genes in the nonsquamous cell and squamous cell carcinoma datasets
